positive regulation of JUN kinase activity (GO:0043507)
Homo sapiens, miEAA, GO Annotations indirect mature

microRNAs (604):
hsa-let-7a-2-3p, hsa-let-7a-5p, hsa-let-7b-5p, hsa-let-7c-3p, hsa-let-7c-5p, hsa-let-7d-5p, hsa-let-7e-5p, hsa-let-7f-5p, hsa-let-7g-3p, hsa-let-7g-5p, hsa-let-7i-5p, hsa-miR-1-3p, hsa-miR-101-3p, hsa-miR-103a-3p, hsa-miR-106b-3p, hsa-miR-107, hsa-miR-10a-5p, hsa-miR-10b-5p, hsa-miR-1182, hsa-miR-1184, hsa-miR-1207-5p, hsa-miR-122-5p, hsa-miR-1224-3p, hsa-miR-1225-3p, hsa-miR-1226-5p,
hsa-miR-1229-5p, hsa-miR-1233-3p, hsa-miR-124-3p, hsa-miR-1245a, hsa-miR-1247-3p, hsa-miR-1247-5p, hsa-miR-1249-5p, hsa-miR-1250-3p, hsa-miR-1253, hsa-miR-125a-5p, hsa-miR-125b-1-3p, hsa-miR-125b-5p, hsa-miR-126-5p, hsa-miR-1262, hsa-miR-1267, hsa-miR-127-5p, hsa-miR-1273h-5p, hsa-miR-1277-5p, hsa-miR-1279, hsa-miR-129-5p, hsa-miR-1291, hsa-miR-1293, hsa-miR-1294, hsa-miR-1295b-3p, hsa-miR-1298-5p,
hsa-miR-1303, hsa-miR-1304-5p, hsa-miR-1305, hsa-miR-130a-3p, hsa-miR-130a-5p, hsa-miR-130b-3p, hsa-miR-130b-5p, hsa-miR-1321, hsa-miR-1343-3p, hsa-miR-1343-5p, hsa-miR-135a-5p, hsa-miR-135b-5p, hsa-miR-136-3p, hsa-miR-138-5p, hsa-miR-143-3p, hsa-miR-143-5p, hsa-miR-144-3p, hsa-miR-145-5p, hsa-miR-1468-3p, hsa-miR-146a-5p, hsa-miR-146b-5p, hsa-miR-148a-3p, hsa-miR-148b-3p, hsa-miR-149-3p, hsa-miR-152-3p,
hsa-miR-153-5p, hsa-miR-154-3p, hsa-miR-154-5p, hsa-miR-155-5p, hsa-miR-15a-5p, hsa-miR-15b-5p, hsa-miR-16-1-3p, hsa-miR-16-5p, hsa-miR-17-3p, hsa-miR-17-5p, hsa-miR-181a-5p, hsa-miR-181b-5p, hsa-miR-182-5p, hsa-miR-1827, hsa-miR-183-3p, hsa-miR-183-5p, hsa-miR-186-5p, hsa-miR-187-3p, hsa-miR-18a-3p, hsa-miR-1909-3p, hsa-miR-190a-3p, hsa-miR-1910-3p, hsa-miR-192-3p, hsa-miR-193b-3p, hsa-miR-193b-5p,
hsa-miR-194-3p, hsa-miR-195-5p, hsa-miR-196b-3p, hsa-miR-197-3p, hsa-miR-197-5p, hsa-miR-1972, hsa-miR-1976, hsa-miR-198, hsa-miR-199a-3p, hsa-miR-199a-5p, hsa-miR-199b-3p, hsa-miR-19a-3p, hsa-miR-19a-5p, hsa-miR-19b-1-5p, hsa-miR-19b-2-5p, hsa-miR-19b-3p, hsa-miR-202-3p, hsa-miR-203a-3p, hsa-miR-204-5p, hsa-miR-2054, hsa-miR-208a-5p, hsa-miR-208b-5p, hsa-miR-20a-5p, hsa-miR-21-5p, hsa-miR-210-3p,
hsa-miR-216a-5p, hsa-miR-218-5p, hsa-miR-219b-3p, hsa-miR-221-3p, hsa-miR-2278, hsa-miR-23a-3p, hsa-miR-23b-3p, hsa-miR-23c, hsa-miR-24-3p, hsa-miR-2467-3p, hsa-miR-2467-5p, hsa-miR-25-3p, hsa-miR-2681-5p, hsa-miR-2682-5p, hsa-miR-26a-5p, hsa-miR-26b-5p, hsa-miR-29a-3p, hsa-miR-29a-5p, hsa-miR-301a-3p, hsa-miR-301b-3p, hsa-miR-302b-5p, hsa-miR-302d-5p, hsa-miR-302f, hsa-miR-3074-5p, hsa-miR-30a-5p,
hsa-miR-30b-3p, hsa-miR-30c-5p, hsa-miR-30e-3p, hsa-miR-31-5p, hsa-miR-3120-3p, hsa-miR-3123, hsa-miR-3125, hsa-miR-3129-5p, hsa-miR-3132, hsa-miR-3133, hsa-miR-3135b, hsa-miR-3144-5p, hsa-miR-3150a-3p, hsa-miR-3150a-5p, hsa-miR-3150b-3p, hsa-miR-3150b-5p, hsa-miR-3155a, hsa-miR-3155b, hsa-miR-3160-3p, hsa-miR-3160-5p, hsa-miR-3163, hsa-miR-3173-3p, hsa-miR-3175, hsa-miR-3177-5p, hsa-miR-3178,
hsa-miR-3185, hsa-miR-3187-3p, hsa-miR-3188, hsa-miR-3191-3p, hsa-miR-3192-5p, hsa-miR-3194-3p, hsa-miR-32-3p, hsa-miR-32-5p, hsa-miR-3202, hsa-miR-320a-3p, hsa-miR-320e, hsa-miR-324-3p, hsa-miR-326, hsa-miR-330-5p, hsa-miR-331-3p, hsa-miR-331-5p, hsa-miR-335-3p, hsa-miR-335-5p, hsa-miR-338-3p, hsa-miR-33a-3p, hsa-miR-33a-5p, hsa-miR-33b-5p, hsa-miR-34a-5p, hsa-miR-34b-3p, hsa-miR-34b-5p,
hsa-miR-3529-5p, hsa-miR-3611, hsa-miR-3612, hsa-miR-362-3p, hsa-miR-3622b-5p, hsa-miR-363-3p, hsa-miR-363-5p, hsa-miR-3652, hsa-miR-3663-5p, hsa-miR-3666, hsa-miR-367-3p, hsa-miR-367-5p, hsa-miR-3671, hsa-miR-3680-3p, hsa-miR-3689a-3p, hsa-miR-3689b-3p, hsa-miR-3689c, hsa-miR-3689d, hsa-miR-3690, hsa-miR-3691-3p, hsa-miR-371a-3p, hsa-miR-371a-5p, hsa-miR-372-3p, hsa-miR-373-3p, hsa-miR-374a-5p,
hsa-miR-375-3p, hsa-miR-377-3p, hsa-miR-377-5p, hsa-miR-378a-5p, hsa-miR-379-5p, hsa-miR-3907, hsa-miR-3914, hsa-miR-3916, hsa-miR-3919, hsa-miR-3924, hsa-miR-3927-3p, hsa-miR-3928-3p, hsa-miR-3928-5p, hsa-miR-3929, hsa-miR-3934-3p, hsa-miR-3940-3p, hsa-miR-3944-5p, hsa-miR-3973, hsa-miR-3975, hsa-miR-3978, hsa-miR-410-3p, hsa-miR-411-5p, hsa-miR-423-5p, hsa-miR-424-5p, hsa-miR-425-5p,
hsa-miR-4252, hsa-miR-4254, hsa-miR-4257, hsa-miR-4270, hsa-miR-4279, hsa-miR-4282, hsa-miR-4284, hsa-miR-4295, hsa-miR-4299, hsa-miR-4307, hsa-miR-4310, hsa-miR-4311, hsa-miR-4316, hsa-miR-4325, hsa-miR-4328, hsa-miR-433-3p, hsa-miR-4423-5p, hsa-miR-4427, hsa-miR-4430, hsa-miR-4434, hsa-miR-4435, hsa-miR-4441, hsa-miR-4451, hsa-miR-4452, hsa-miR-4458,
hsa-miR-4471, hsa-miR-4477a, hsa-miR-4478, hsa-miR-4483, hsa-miR-4487, hsa-miR-449c-5p, hsa-miR-4500, hsa-miR-4504, hsa-miR-4505, hsa-miR-450b-5p, hsa-miR-4510, hsa-miR-4516, hsa-miR-4517, hsa-miR-4519, hsa-miR-451b, hsa-miR-452-5p, hsa-miR-4524a-3p, hsa-miR-4524a-5p, hsa-miR-4524b-5p, hsa-miR-4530, hsa-miR-4537, hsa-miR-4539, hsa-miR-454-3p, hsa-miR-455-3p, hsa-miR-4635,
hsa-miR-4649-3p, hsa-miR-4650-5p, hsa-miR-4651, hsa-miR-4652-3p, hsa-miR-4652-5p, hsa-miR-4667-3p, hsa-miR-4667-5p, hsa-miR-4677-3p, hsa-miR-4678, hsa-miR-4680-3p, hsa-miR-4680-5p, hsa-miR-4687-3p, hsa-miR-4695-5p, hsa-miR-4700-3p, hsa-miR-4700-5p, hsa-miR-4701-3p, hsa-miR-4701-5p, hsa-miR-4704-3p, hsa-miR-4709-3p, hsa-miR-4710, hsa-miR-4711-3p, hsa-miR-4711-5p, hsa-miR-4716-5p, hsa-miR-4722-5p, hsa-miR-4723-5p,
hsa-miR-4727-5p, hsa-miR-4728-5p, hsa-miR-4732-3p, hsa-miR-4732-5p, hsa-miR-4739, hsa-miR-4743-3p, hsa-miR-4744, hsa-miR-4753-3p, hsa-miR-4755-3p, hsa-miR-4756-3p, hsa-miR-4756-5p, hsa-miR-4762-3p, hsa-miR-4763-3p, hsa-miR-4768-3p, hsa-miR-4769-3p, hsa-miR-4773, hsa-miR-4775, hsa-miR-4781-3p, hsa-miR-4784, hsa-miR-4795-3p, hsa-miR-483-5p, hsa-miR-484, hsa-miR-485-5p, hsa-miR-487b-3p, hsa-miR-490-3p,
hsa-miR-491-5p, hsa-miR-493-3p, hsa-miR-493-5p, hsa-miR-497-5p, hsa-miR-5000-5p, hsa-miR-5001-3p, hsa-miR-5008-5p, hsa-miR-500a-3p, hsa-miR-501-5p, hsa-miR-5011-5p, hsa-miR-502-5p, hsa-miR-503-5p, hsa-miR-504-3p, hsa-miR-507, hsa-miR-508-5p, hsa-miR-5088-3p, hsa-miR-511-3p, hsa-miR-511-5p, hsa-miR-516a-3p, hsa-miR-5186, hsa-miR-5187-3p, hsa-miR-5191, hsa-miR-5193, hsa-miR-5197-3p, hsa-miR-520a-5p,
hsa-miR-520d-5p, hsa-miR-524-5p, hsa-miR-525-5p, hsa-miR-526b-5p, hsa-miR-545-3p, hsa-miR-548a-5p, hsa-miR-548aa, hsa-miR-548ab, hsa-miR-548ad-5p, hsa-miR-548ae-5p, hsa-miR-548aj-5p, hsa-miR-548ak, hsa-miR-548am-5p, hsa-miR-548ao-5p, hsa-miR-548ap-3p, hsa-miR-548ap-5p, hsa-miR-548aq-5p, hsa-miR-548ar-5p, hsa-miR-548as-3p, hsa-miR-548as-5p, hsa-miR-548au-3p, hsa-miR-548au-5p, hsa-miR-548aw, hsa-miR-548ax, hsa-miR-548ay-5p,
hsa-miR-548b-5p, hsa-miR-548bb-5p, hsa-miR-548c-3p, hsa-miR-548c-5p, hsa-miR-548d-5p, hsa-miR-548f-5p, hsa-miR-548g-5p, hsa-miR-548h-5p, hsa-miR-548i, hsa-miR-548j-5p, hsa-miR-548m, hsa-miR-548o-5p, hsa-miR-548q, hsa-miR-548s, hsa-miR-548t-3p, hsa-miR-548w, hsa-miR-548x-5p, hsa-miR-548y, hsa-miR-552-5p, hsa-miR-557, hsa-miR-558, hsa-miR-5582-5p, hsa-miR-5589-3p, hsa-miR-559, hsa-miR-5691,
hsa-miR-5692a, hsa-miR-5693, hsa-miR-5696, hsa-miR-5698, hsa-miR-5703, hsa-miR-576-3p, hsa-miR-578, hsa-miR-5787, hsa-miR-579-3p, hsa-miR-588, hsa-miR-589-3p, hsa-miR-590-3p, hsa-miR-592, hsa-miR-599, hsa-miR-607, hsa-miR-6073, hsa-miR-6074, hsa-miR-6077, hsa-miR-608, hsa-miR-6081, hsa-miR-6083, hsa-miR-6086, hsa-miR-6127, hsa-miR-6129, hsa-miR-6130,
hsa-miR-6131, hsa-miR-6133, hsa-miR-6134, hsa-miR-615-3p, hsa-miR-6165, hsa-miR-618, hsa-miR-624-3p, hsa-miR-633, hsa-miR-635, hsa-miR-637, hsa-miR-640, hsa-miR-642a-3p, hsa-miR-642b-3p, hsa-miR-645, hsa-miR-646, hsa-miR-648, hsa-miR-649, hsa-miR-6499-3p, hsa-miR-6499-5p, hsa-miR-650, hsa-miR-6501-5p, hsa-miR-6510-5p, hsa-miR-6511a-5p, hsa-miR-6512-3p, hsa-miR-6513-3p,
hsa-miR-6516-5p, hsa-miR-655-5p, hsa-miR-661, hsa-miR-664a-3p, hsa-miR-664b-3p, hsa-miR-665, hsa-miR-670-3p, hsa-miR-6720-5p, hsa-miR-6722-3p, hsa-miR-6722-5p, hsa-miR-6731-5p, hsa-miR-6732-3p, hsa-miR-6732-5p, hsa-miR-6736-5p, hsa-miR-6738-3p, hsa-miR-6742-3p, hsa-miR-6745, hsa-miR-6746-5p, hsa-miR-6748-5p, hsa-miR-6749-3p, hsa-miR-6750-5p, hsa-miR-6752-5p, hsa-miR-6754-5p, hsa-miR-6756-5p, hsa-miR-6757-5p,
hsa-miR-6758-5p, hsa-miR-6760-3p, hsa-miR-6760-5p, hsa-miR-6763-5p, hsa-miR-6765-5p, hsa-miR-6766-5p, hsa-miR-6769a-5p, hsa-miR-6769b-5p, hsa-miR-6771-5p, hsa-miR-6774-5p, hsa-miR-6776-5p, hsa-miR-6779-5p, hsa-miR-6780a-3p, hsa-miR-6780a-5p, hsa-miR-6783-3p, hsa-miR-6785-5p, hsa-miR-6790-3p, hsa-miR-6795-5p, hsa-miR-6797-5p, hsa-miR-6799-5p, hsa-miR-6800-5p, hsa-miR-6804-5p, hsa-miR-6805-3p, hsa-miR-6806-3p, hsa-miR-6807-5p,
hsa-miR-6808-5p, hsa-miR-6810-5p, hsa-miR-6817-5p, hsa-miR-6821-3p, hsa-miR-6822-5p, hsa-miR-6825-5p, hsa-miR-6830-3p, hsa-miR-6830-5p, hsa-miR-6831-5p, hsa-miR-6835-3p, hsa-miR-6838-5p, hsa-miR-6842-3p, hsa-miR-6842-5p, hsa-miR-6843-3p, hsa-miR-6844, hsa-miR-6847-5p, hsa-miR-6848-3p, hsa-miR-6849-3p, hsa-miR-6851-3p, hsa-miR-6851-5p, hsa-miR-6853-5p, hsa-miR-6856-5p, hsa-miR-6859-5p, hsa-miR-6869-5p, hsa-miR-6870-5p,
hsa-miR-6873-5p, hsa-miR-6878-5p, hsa-miR-6880-5p, hsa-miR-6883-5p, hsa-miR-6884-5p, hsa-miR-6886-3p, hsa-miR-6887-3p, hsa-miR-6887-5p, hsa-miR-6891-5p, hsa-miR-6893-5p, hsa-miR-7-5p, hsa-miR-7106-5p, hsa-miR-7110-5p, hsa-miR-7111-5p, hsa-miR-7152-3p, hsa-miR-7152-5p, hsa-miR-7153-3p, hsa-miR-7154-5p, hsa-miR-7155-5p, hsa-miR-7156-3p, hsa-miR-7157-5p, hsa-miR-7158-3p, hsa-miR-7160-5p, hsa-miR-744-3p, hsa-miR-759,
hsa-miR-766-3p, hsa-miR-769-3p, hsa-miR-7703, hsa-miR-7843-3p, hsa-miR-7847-3p, hsa-miR-7850-5p, hsa-miR-8057, hsa-miR-8059, hsa-miR-8060, hsa-miR-8062, hsa-miR-8065, hsa-miR-8079, hsa-miR-8080, hsa-miR-8083, hsa-miR-8085, hsa-miR-8089, hsa-miR-875-5p, hsa-miR-889-5p, hsa-miR-891a-3p, hsa-miR-892b, hsa-miR-9-5p, hsa-miR-92a-2-5p, hsa-miR-92a-3p, hsa-miR-92b-3p, hsa-miR-93-5p,
hsa-miR-939-5p, hsa-miR-940, hsa-miR-95-5p, hsa-miR-98-5p
